Transcription factor: CAT8 (DNA-binding transcription factor CAT8)
Species: Saccharomyces cerevisiae
Database: TFLink, small-scale evidence

Targets (46):
- PGI1 (glucose-6-phosphate isomerase): quantitative reverse transcription pcr [Yeastract]; PMID 26440109, 24170807
- IDP2 (isocitrate dehydrogenase (NADP(+)) IDP2): northern blot,tag visualisation by enzyme assay [Yeastract]; PMID 10628872, 24170807, 11024040
- ALD3 (aldehyde dehydrogenase (NAD(+)) ALD3): reverse transcription pcr [Yeastract]; PMID 25355315, 24170807
- TPK3 (cAMP-dependent protein kinase catalytic subunit TPK3): quantitative reverse transcription pcr [Yeastract]; PMID 28812308, 24170807
- POT1 (acetyl-CoA C-acyltransferase): reverse transcription pcr [Yeastract]; PMID 18197247, 24170807
- SDH9 (succinate dehydrogenase SDH9): northern blot [Yeastract]; PMID 24170807, 11024040
- ARO9 (aromatic-amino-acid:2-oxoglutarate transaminase): reverse transcription pcr [Yeastract]; PMID 24170807, 27770224
- CYB2 (L-lactate dehydrogenase (cytochrome)): reverse transcription pcr [Yeastract]; PMID 18197247, 24170807
- TPK2 (cAMP-dependent protein kinase catalytic subunit TPK2): quantitative reverse transcription pcr [Yeastract]; PMID 28812308, 24170807
- PCK1 (phosphoenolpyruvate carboxykinase PCK1): chromatin immunoprecipitation assay,experimental interaction detection,northern blot,quantitative reverse transcription pcr,reverse transcription pcr,tag visualisation by enzyme assay [Yeastract]; PMID 22687600, 11024040, 26440109, 23733183, 24170807, 25123508 and 1 more
- MDH2 (malate dehydrogenase MDH2): array technology/partial DNA sequence identification by hybridization,chromatin immunoprecipitation assay,electrophoretic mobility shift assay,northern blot,reverse transcription pcr [Yeastract]; PMID 11169757, 15743812, 12676948, 17974563, 18197247, 20385592 and 2 more
- ICL1 (isocitrate lyase 1): chromatin immunoprecipitation assay,experimental interaction detection,northern blot,quantitative reverse transcription pcr,reverse transcription pcr,tag visualisation by enzyme assay [Yeastract]; PMID 15743812, 25355315, 10540293, 17974563, 8710504, 18197247 and 4 more
- YGR067C (uncharacterized protein): chromatin immunoprecipitation assay,northern blot [Yeastract]; PMID 15743812, 24170807, 11024040
- ACH1 (acetyl-CoA hydrolase): array technology/partial DNA sequence identification by hybridization,chromatin immunoprecipitation assay,northern blot,reverse transcription pcr [Yeastract]; PMID 15743812, 12676948, 11024040, 28373292, 24170807
- PUT4 (proline permease PUT4): chromatin immunoprecipitation assay,northern blot [Yeastract]; PMID 24170807, 15743812, 11024040, 17974563
- HAP4 (transcription factor HAP4): tag visualisation by enzyme assay [Yeastract]; PMID 12125049, 24170807
- ALD6 (aldehyde dehydrogenase (NADP(+)) ALD6): array technology/partial DNA sequence identification by hybridization,northern blot [Yeastract]; PMID 24170807, 11024040, 12676948
- POX1 (acyl-CoA oxidase): reverse transcription pcr [Yeastract]; PMID 18197247, 24170807
- SPG1 (Spg1p): reverse transcription pcr [Yeastract]; PMID 18197247, 24170807
- MDH3 (malate dehydrogenase MDH3): quantitative reverse transcription pcr [Yeastract]; PMID 26440109, 24170807
- YAT1 (carnitine O-acetyltransferase YAT1): northern blot,quantitative reverse transcription pcr [Yeastract]; PMID 26440109, 24170807, 11024040
- ALD4 (aldehyde dehydrogenase (NADP(+)) ALD4): reverse transcription pcr [Yeastract]; PMID 25355315, 24170807
- SOR1 (L-iditol 2-dehydrogenase SOR1): array technology/partial DNA sequence identification by hybridization,experimental interaction detection [Yeastract]; PMID 24170807, 11024040, 12676948
- ACS1 (acetate--CoA ligase 1): chromatin immunoprecipitation assay,experimental interaction detection,quantitative reverse transcription pcr,reverse transcription pcr,tag visualisation by enzyme assay [Yeastract]; PMID 15743812, 25355315, 9427394, 17974563, 18197247, 23207903 and 4 more
- FBP1 (fructose 1,6-bisphosphate 1-phosphatase): chromatin immunoprecipitation assay,electrophoretic mobility shift assay,experimental interaction detection,quantitative reverse transcription pcr,reverse transcription pcr,tag visualisation by enzyme assay [Yeastract]; PMID 9843506, 15743812, 25355315, 17974563, 8710504, 18197247 and 7 more
- PTK1 (putative serine/threonine protein kinase PTK1): reverse transcription pcr [Yeastract]; PMID 18197247, 24170807
- SFC1 (Sfc1p): array technology/partial DNA sequence identification by hybridization,reverse transcription pcr [Yeastract]; PMID 25123508, 24170807, 11024040
- BCY1 (cAMP-dependent protein kinase regulatory subunit BCY1): quantitative reverse transcription pcr [Yeastract]; PMID 28812308, 24170807
- ADY2 (Ady2p): chromatin immunoprecipitation assay,northern blot,reverse transcription pcr [Yeastract]; PMID 22306658, 15743812, 25355315, 17974563, 18197247, 11024040 and 1 more
- SIP4 (Sip4p): northern blot,reverse transcription pcr,tag visualisation by enzyme assay [Yeastract]; PMID 9843506, 25355315, 22687600, 11024040, 24170807
- MLS1 (malate synthase MLS1): array technology/partial DNA sequence identification by hybridization,chromatin immunoprecipitation assay,experimental interaction detection,quantitative reverse transcription pcr,reverse transcription pcr [Yeastract]; PMID 25355315, 12676948, 17974563, 18197247, 11024040, 26440109 and 1 more
- ADH2 (alcohol dehydrogenase ADH2): array technology/partial DNA sequence identification by hybridization,chromatin immunoprecipitation assay,northern blot,quantitative reverse transcription pcr,reverse transcription pcr,tag visualisation by enzyme assay [Yeastract]; PMID 25355315, 15743812, 17974563, 12676948, 8710504, 18197247 and 6 more
- CTA1 (catalase A): reverse transcription pcr [Yeastract]; PMID 18197247, 24170807
- DLD1 (D-lactate dehydrogenase): array technology/partial DNA sequence identification by hybridization,chromatin immunoprecipitation assay,northern blot [Yeastract]; PMID 24170807, 15743812, 11024040, 12676948
- ATO3 (putative ammonium permease ATO3): chromatin immunoprecipitation assay,reverse transcription pcr [Yeastract]; PMID 18197247, 15743812, 24170807, 17974563
- FDH1 (formate dehydrogenase (NAD+)): reverse transcription pcr [Yeastract]; PMID 18197247, 24170807
- REG2 (protein phosphatase regulator REG2): northern blot [Yeastract]; PMID 24170807, 11024040
- TPK1 (cAMP-dependent protein kinase catalytic subunit TPK1): chromatin immunoprecipitation assay,quantitative reverse transcription pcr [Yeastract]; PMID 28812308, 24170807
- CIT2 (citrate (Si)-synthase CIT2): chromatin immunoprecipitation assay,northern blot,quantitative reverse transcription pcr [Yeastract]; PMID 26440109, 15743812, 24170807, 11024040
- CAT2 (carnitine O-acetyltransferase CAT2): northern blot,quantitative reverse transcription pcr [Yeastract]; PMID 26440109, 24170807, 11024040
- FOX2 (bifunctional hydroxyacyl-CoA dehydrogenase/enoyl-CoA hydratase FOX2): reverse transcription pcr [Yeastract]; PMID 18197247, 25355315, 24170807
- CRC1 (carnitine:acyl carnitine antiporter): northern blot,quantitative reverse transcription pcr [Yeastract]; PMID 26440109, 24170807, 11024040
- JEN1 (monocarboxylate/H+ symporter): chromatin immunoprecipitation assay,northern blot,reverse transcription pcr,tag visualisation by enzyme assay [Yeastract]; PMID 25355315, 17974563, 18197247, 11024040, 24170807, 10628872 and 1 more
- STL1 (glucose-inactivated glycerol proton symporter STL1): northern blot [Yeastract]; PMID 24170807, 11024040
- YAT2 (carnitine O-acetyltransferase YAT2): northern blot,quantitative reverse transcription pcr [Yeastract]; PMID 26440109, 24170807, 11024040
- ARO10 (phenylpyruvate decarboxylase ARO10): reverse transcription pcr [Yeastract]; PMID 24170807, 27770224
